Gene-disease associations from all sources, text mining included, DisGeNET
Organism: Homo sapiens
Each line gives the genes, then the name.

HOMER1, NHS -> Verbal auditory hallucinations
COMT, FOXP2 -> Verbal hallucinations
MAPT, XPR1, PANK2 -> Verbal repetition
SLC6A3 -> Verbally abusive behavior
LTBP3 -> Verloes Bourguignon syndrome
PIBF1 -> Vermis hypoplasia
CFH -> Verotoxigenic Escherichia coli gastrointestinal tract infection
TP53, FLG, IVL, TP63 -> Verruca plana
CD68, NSDHL -> Verruciform xanthoma of skin
BCL2, FAT1, TP53 -> Verrucous carcinoma of oral cavity
BRAF -> Verrucous keratosis
COL3A1, COL5A2, C20orf181 -> Vertebral Artery Dissection
MTOR, ANKRD11 -> Vertebral arch anomaly
COX8A, TGFBR2 -> Vertebral artery aneurysm
PCYT1A, CERNA3 -> Vertebral artery hypoplasia
FOLH1 -> Vertebral body haemangioma
ALPL, MESP2 -> Vertebral clefting
GJA1 -> Vertebral hyperostosis
FOLH1 -> Vertebral lesion
CD6, FUS -> Vertebral osteoporosis
ADAMTSL1, MMP9, MVD, TIMP1 -> Vertebrobasilar Dolichoectasia
EMD, GCY -> Vertebrobasilar Insufficiency
PLAT -> Vertebrogenic Pain Syndrome
CSF3, GNRH1, IFNA2, IL6, OXT -> Vertex Headache
FLNA -> Vertical clivus
PIGS -> Vertical forehead creases
SYNJ1, SQSTM1 -> Vertical gaze palsy
CHN1 -> Vertical retraction syndrome
CRP -> Very late onset schizophrenia
MBNL1 -> Vesico-ureteral reflux in children
ROBO2 -> Vesicoureteral Reflux 2
POR, MKKS, PLA2G15, ACSS2, ACCS -> Vesicovaginal Fistula
LMX1A, SERPINA5, RFC1, FSCN1, SLC30A8 -> Vestibular Neuronitis
AR, GCH1, REN, CHPT1, DHDDS -> Vestibulodynia
ADGRE2 -> Vibratory angioedema
IL6, MIF -> Vibrio vulnificus infection
FCGR2A, FCGR2B, FCGR2C -> Villitis of unknown etiology
TP53, GLS, GGCT -> Villous adenoma of rectum
AD11 -> Viral Conjunctivitis
CIITA, RFX5, RFXAP, RFXANK -> Viral Hepatitis, CTCAE 3
